# inositol-1,5-bisdiphosphate-2,3,4,6-tetrakisphosphate 1-diphosphatase activity

Organism: Candida dubliniensis CD36
Source: Gene Ontology annotations
Aspect: molecular function
Evidence codes: IEA electronic annotation

Catalysis of the reaction: 1,5-bisdiphospho-1D-myo-inositol 2,3,4,6-tetrakisphosphate + H2O = 5-diphospho-1D-myo-inositol 1,2,3,4,6-pentakisphosphate + phosphate + H+.

Genes annotated directly (2):
- AFL1 (inositol polyphosphate kinase): enables, IEA
- SIW14 (putative tyrosine protein phosphatase): enables, IEA

Identifier: GO:0052846
Synonyms: inositol 1,5-bisdiphosphate 2,3,4,6-tetrakisphosphate 1-diphosphatase activity; inositol 1,5-bispyrophosphate 2,3,4,6-tetrakisphosphate 1-pyrophosphatase activity
Parent terms: is a inositol bisdiphosphate tetrakisphosphate diphosphatase activity
